eif-3.D
Caenorhabditis elegans, WormEnrichr library PPI Hubs BioGRID 2018

Set type: interaction partners of the named gene

Genes (15):
eps-8, lmn-1, dlc-1, alp-1, F42A10.5, ccep-135, uso-1, pals-17, tac-1, K04G2.10, atn-1, vab-23, eif-3.E, cpl-1, pqn-59
